Organism: Homo sapiens
Source: MSigDB 2026.2.Hs, GO biological process

Members (8):
- ATG10 (autophagy related 10)
- DDIT3 (DNA damage inducible transcript 3)
- EIF2AK3 (eukaryotic translation initiation factor 2 alpha kinase 3)
- GSK3B (glycogen synthase kinase 3 beta)
- SELENOS (selenoprotein S)
- TMCO1 (transmembrane and coiled-coil domains 1)
- TP53 (tumor protein p53)
- WFS1 (wolframin ER transmembrane glycoprotein)

Set: GOBP_ER_OVERLOAD_RESPONSE
ER overload response
Exact source: GO:0006983
